ZFPM1 (zinc finger protein, FOG family member 1)
Homo sapiens, ChEA3 tissue library, lung

Content: genes co-expressed with the factor in samples of this tissue

Co-expressed genes (300):
ZNF628, TMEM278, UBALD1, GPC1, SOX12, TMEM184B, ZNF865, KLK5, SCAF1, KLF16, AKT1S1, UPK2, PANX2, FSCN1, RAVER1, MICALL1, SLC6A9, CHPF, ZNF282, ZNF653, TPRN, ZNF777, BCL9L, C1orf122, TLE1,
RP5-878I13.2, PCNX3, EMD, ALPP, CTXN1, FBRS, MYPOP, AMN, PABPC4, DDA1, ZNF787, RNF224, PGLS, HMGA1P5, WNT7B, MBOAT7, NLGN2, FBXL19, MLST8, REPIN1, AJM1, NKX6-1, TRIM29, IGFBP3, SOX15,
FZD2, SIRT6, SF3A2, USP5, KMT5C, ARMC5, RNF126, CHERP, ANTKMT, PIK3R2, TRMT61A, MEX3D, TMEM250, KAZALD1, KLK7, DECR2, TMEM238, C8orf82, TSC22D4, DAP, VASN, KRT13, ABTB2, TBC1D10B, FIZ1,
CPTP, PPP6R1, PFN1, PLEKHG6, THAP12P8, U2AF2, RFX1, JPH2, OSR2, CLUH, NPDC1, BORCS8-MEF2B, STX5, TBL3, HSF1, AP1S1, FOXO6, TACSTD2, CNOT3, EEIG1, H1-10, SLC2A4RG, MGAT4B, RPUSD1, KLC2,
GJD3, ZNF488, DEAF1, CARM1, UNKL, ECEL1P1, ZC3H18, ZSWIM4, TRAF7, FBXL6, CITED4, MAL, MNT, PPP1R35, SLC25A22, PTMS, QSOX2, OBSL1, TFG, PRKRIP1, TRIM17, PLEKHN1, GIPC1, POLRMT, EVI5L,
RP11-989E6.13, IER5L, ENTREP3, GNB2, ARHGAP23, TOR4A, FBRSL1, SLC34A3, MEN1, PTGES, NR2F6, ZCCHC3, RABL6, TMUB1, RP11-736N17.9, ATP6V1B1, GPR78, TRIM11, ADRM1, PCSK4, CHPF2, RNF44, SPHK2, FASTK, ZNF444P1,
MAP7D1, MLF2, AGFG2, ECI1, TSPAN17, YKT6, XAB2, KEAP1, PIEZO1, EIF5A, ZMYND19, KCTD17, DCAF15, RPL28, SEZ6L2, KREMEN2, TARBP2, ALDH1A3, HNRNPUL2-BSCL2, PELP1, TNFRSF21, CSNK1G2, DCLK2, ZNF469, NCDN,
CAPN15, ALYREF, REXO1, IRF2BPL, SH3BP4, RANGAP1, PLPPR2, FAM131C, PRR12, RABEP2, PTBP1, SLC5A6, MAZ, MRPL4, CLPTM1, FBXO2, ZNF598, PPAN-P2RY11, RBM42, MAP2K7, LASP1, SLC16A13, PTDSS2, SLC25A10, SPATA2,
ENDOG, ASPHD1, PRRT1, TAF6L, SSBP4, G6PD, HGS, PRKCSH, CAPN1, ABCD1, TSR3, HSD17B1P1, GAPDH, E4F1, PSCA, CUL3, ATXN2L, VPS37D, QPRT, ZNF668, BCL2L12, SCYL1, H2AX, MUC20, SLC4A2,
RPTOR, NACC1, MED25, BRD4, INTS5, NPAS1, DAG1, WIZ, FZR1, TTYH3, IL22RA1, AMOTL2, MAP2K2, RAB35, MAP3K10, PLCD3, JDP2, BICRA, C1QTNF6, TMEM201, TMEM259, PRR15, TMEM198, FJX1, SETD1A,
RNF26, NRARP, ZNF768, MARK2, IGLJCOR18, CTDNEP1, GGN, CDC34, ZFPL1, SND1, HSPBP1, HNRNPAB, BCAN, EPOP, LEMD2, LLGL1, REXO4, CDK5, ZNF358, NDOR1, PKN1, VGLL1, CHST14, HDAC10, CPSF4,
HCFC1, PERM1, SIX5, CCDC86, SULF2, NPLOC4, AP5Z1, SLC35C1, B3GNT3, REEP4, SCX, CORO1B, PPP1R14B, CTU2, SPINDOC, PKMYT1, SP6, SNRPA, SLC7A5, NELFB, NAT2, CCDC71, CBX8, TPI1P2, STUB1
